# WAY-352717

Organism: Homo sapiens
Source: Probes & Drugs

Targets (14):
- APBA1 (amyloid beta precursor protein binding family A member 1): biochemical pActivity 5.41
- BLM (BLM RecQ like helicase): biochemical pActivity 4.85
- CA1 (carbonic anhydrase 1): biochemical pActivity 7.22
- CA2 (carbonic anhydrase 2): biochemical pActivity 7.28
- CA5A (carbonic anhydrase 5A): biochemical pActivity 8.04
- CA5B (carbonic anhydrase 5B): biochemical pActivity 8.14
- CA7 (carbonic anhydrase 7): biochemical pActivity 8.15
- CACNA1B (calcium voltage-gated channel subunit alpha1 B): biochemical pActivity 5.41
- CTDSP1 (CTD small phosphatase 1): biochemical pActivity 5.38
- KMT2A (lysine methyltransferase 2A): biochemical pActivity 4.9
- L3MBTL1 (L3MBTL histone methyl-lysine binding protein 1): biochemical pActivity 4.45
- MEN1 (menin 1): biochemical pActivity 4.9
- POLB (DNA polymerase beta): biochemical pActivity 4.6
- PTPN11 (protein tyrosine phosphatase non-receptor type 11): biochemical pActivity 4.7
